cortical granule exocytosis
Bos taurus, Gene Ontology annotations

The process of secretion by a cell that results in the release of intracellular molecules contained within a cortical granule by fusion of the vesicle with the plasma membrane of a cell. A cortical granule is a specialized secretory vesicle that is released during egg activation that changes the surface of the egg to prevent polyspermy.

Identifier: GO:0060471
Parent terms: is a calcium-ion regulated exocytosis; part of prevention of polyspermy
Aspect: biological process
Evidence codes: ISS sequence or structural similarity

Genes annotated directly (1):
- NLRP5 (NLR family pyrin domain containing 5): involved in, ISS
